# Glycolipid Catabolic Process (GO:0019377)

Organism: Homo sapiens
Source: Enrichr library GO Biological Process 2026
Set type: genes annotated to a Gene Ontology biological process
Resource: http://www.geneontology.org/

Genes (17):
- ENPP7 (ectonucleotide pyrophosphatase/phosphodiesterase 7)
- FUCA1 (alpha-L-fucosidase 1)
- GALC (galactosylceramidase)
- GBA1 (glucosylceramidase beta 1)
- GBA2 (glucosylceramidase beta 2)
- GBA3 (glucosylceramidase beta 3 (gene/pseudogene))
- GLA (galactosidase alpha)
- GM2A (ganglioside GM2 activator)
- M6PR (mannose-6-phosphate receptor, cation dependent)
- NAGA (alpha-N-acetylgalactosaminidase)
- NEU2 (neuraminidase 2)
- NEU3 (neuraminidase 3)
- PNLIPRP2 (pancreatic lipase related protein 2 (gene/pseudogene))
- SCARB2 (scavenger receptor class B member 2)
- SMPD1 (sphingomyelin phosphodiesterase 1)
- SUMF1 (sulfatase modifying factor 1)
- SUMF2 (sulfatase modifying factor 2)
